# clathrin-dependent endocytosis (GO:0072583)

Organism: Drosophila melanogaster
Source: FlyEnrichr library GO Biological Process 2018
Set type: genes annotated to a Gene Ontology biological process

Genes (40):
lqfR, ttv, Syt1, Nrx-1, Dab, Dap160, EndoA, stnB, spin, Synd, shi, BicD, stmA, Arf4, Synj, stj, CG8176, Arf1, Clc, CASK, twf, Stam, Rab5, sfl, Eps-15,
aux, Rab11, lap, stnA, fwe, WASp, Lrrk, Vps35, Arl1, lqf, Arl2, Nlg3, tweek, AP-2alpha, Arf6
